Organism: Homo sapiens
Source: DSigDB
Evidence: ChEMBL activity

Targets (1):
- MAPT (microtubule associated protein tau): Potency 22387.2 nM

Compound: mesna
